Organism: Homo sapiens
Source: MSigDB 2026.2.Hs, GO molecular function

Members (157):
AXIN1, DGKQ, EGFR, IQGAP1, MOB3A, STRADA, ALS2, RICTOR, CCNK, GRM5, ABL1, STK4, SPRY2, FERMT2, DUSP19, INSR, TGFB1, EFNA5, CCNT2, TCL1A, MAP2K2, CCNT1, RANBP2, TAOK2, RPLP1,
TGFBR2, CDK5R1, CCDC88A, ALKAL1, RHEB, GPRC5D, TCL1B, ANGPT4, NBN, MT3, TAB1, PDE8A, HBEGF, DAZAP2, CKS2, VEGFA, MOB3C, ACVR2B, EGF, PRKCD, CKS1B, NEK9, NRG1, AGAP2, CNOT12,
BTC, DAB2IP, MAPRE3, MOB1A, DBF4B, MAP2K1, MAP3K12, GHR, MTCP1, AJUBA, GHRL, MADD, SAMD15, EEF1A1, IL6ST, FAM20A, ALKAL2, MALT1, ATG13, TREM2, EREG, PAK2, CAB39L, EPO, SLC27A1,
RHEBL1, PARP6, CCND2, CCNYL1, TOM1L1, STRADB, ERBB3, LAMTOR3, STK11, DBF4, MAPK8IP2, TAOK1, RAB29, WNK1, ABI1, CCNYL1B, MAP3K13, CCNY, HMGB1, AREG, CCND1, ITSN1, MLST8, PIM1, GPRC5A,
MNAT1, SRC, CALM1, IL2, LTF, BCL10, RGCC, ETAA1, NCKAP1L, GCN1, CALM2, MAP3K20, CDK5R2, SPDYA, ERCC6, CAB39, MOB2, AGRN, WNT11, MOB3B, ALK, IRGM, GPRC5B, CCL5, CCNYL2,
PIK3CA, GREM1, CD40LG, NGF, AFAP1L2, TOPBP1, CIMAP3, SAV1, NRG3, LTK, TPX2, RAD50, CALM3, PIK3R1, CCNB1, STK3, HTR2A, PARP16, DAXX, CCND3, PRKAG2, ADIPOQ, DDX3X, RPTOR, IGF2,
DELE1, MOB1B, GPRC5C, CD24, STAP1, PARP8, MARK2

Set: GOMF_KINASE_ACTIVATOR_ACTIVITY
kinase activator activity
Exact source: GO:0019209
